Organism: Homo sapiens
Source: GTRD 20.06 (part 5 of 18)
Method: at least one ChIP-seq meta-cluster of the factor in the promoter, -1000 to +100 bp from the transcription start site

Bound genes, continued:
SLC4A8-AS1, MRPS10P1, GLOD5, CRIM1-DT, SELP, ENSG00000278708, SLC25A21-AS1, TRAJ6, ENSG00000232599, TM4SF1-AS1, ENSG00000279448, ENSG00000263013, ENSG00000277576, HMMR, NEDD1, C10orf67, AL121895.2, ENSG00000259341, ENSG00000278441, TSPYL5, ENSG00000229944, MAST2, ZFP69, RNF185, UBE2V1,
SLC5A1, ENSG00000236200, USPL1, AC100793.4, TMEM63A, TMEM117, ENSG00000281523, ENSG00000229858, RPL21P98, ENSG00000237021, RNU2-12P, KERA, THBS3, ENSG00000267794, TRIOBP, ENSG00000227081, LINC03064, SRD5A1, ENSG00000226864, NEUROD6, ADAD2, GCNT4, ENSG00000227593, PRSS23, ENSG00000283295,
RILPL1, ENSG00000279353, ADCY5, SLC13A4, WDR38, RNU6-797P, ENSG00000279521, ENSG00000244009, AC104984.2, ENSG00000228481, ZBTB20-AS1, ENSG00000231208, ENSG00000212127, RPS3P4, LOC124900356, AC239800.2, PARP9, ENSG00000262133, RNA5SP257, HIGD1C, ENSG00000279793, ENSG00000259924, CDH8-AS1, AP001922.6, SNORA63D,
AC113607.1, ENSG00000220139, LOC100533634, CLECL1P, ENSG00000258691, WDR86, RNA5SP530, LOC102723544, ENSG00000125695, LINC02145, AC022306.3, LMNTD1, FAM156A, LOC105376292, CEACAM19, ENSG00000254771, ENSG00000234717, CNTNAP3, ENSG00000238290, AC005225.2, OR2B7P, ENSG00000250968, AC025437.5, COX6CP7, ITPR2,
FCGR2A, ENSG00000213295, ENSG00000260914, HLFP1, DENND5B-AS1, CATSPERH, LOC339666, MIR4319, RN7SL76P, HSD17B8, BCLAF1, AL445685.1, SOX21, TM9SF1, TIAM1, RSBN1, CPED1, RNU6-161P, AC008763.1, LRRC37A14P, RN7SL644P, RPS12P28, RN7SKP253, ABI3, ENSG00000279908,
RNA5SP277, LINC02039, AGXT2, ITFG2-AS1, ENSG00000233270, TUBB8P3, ENSG00000233155, KRT42P, NMD3, SCARNA17, ENSG00000234604, NIFK, LINC00161, AC022784.6, SYNGR2, AC005034.2, HSPA8P17, RPL31P30, ENSG00000244273, VPS26B, ENSG00000278543, POLR2J3-UPK3BL2, AC104232.2, USP53, DUSP7,
RN7SL478P, MIR4487, KCTD20, ENSG00000228667, ENSG00000244301, AC093503.1, ENSG00000141858, AC027796.1, DOCK9, SMARCA5, LURAP1L, ENSG00000236814, ENSG00000270400, TM6SF2, ENSG00000275038, GSX2, AC105046.1, ODF1, LINC01737, METTL21EP, ENSG00000225112, RPL27P6, AC008632.1, ITGA5, RGS22,
CELA2B, ANKRD17, AC025287.3, METTL5P2, IGFL1, LINC01093, RN7SL330P, AL391645.1, ENSG00000240875, DAGLB, ENSG00000256356, SNORA22C, ENSG00000280447, RPL26P5, WDR11-DT, ENSG00000232491, RPS2P39, AL645939.4, SUSD4, ENSG00000229930, ENSG00000234758, NUP153, FAM161B, TRAJ37, LCNL1,
ENSG00000268140, RNU6-824P, SLC7A2-IT1, SFMBT2, MIR4449, AL078581.3, MIR301A, TEX9, MAFG-AS1, CAVIN2, AZU1P1, PDXP-DT, CMPK2, ENSG00000264066, ENSG00000178631, FTH1P25, ENSG00000271977, OPN1LW, ZNF512, LOC102723324, ENSG00000215146, TSLIG3C, ENSG00000266955, C5orf58, ENSG00000214796,
RPL18AP3, KRT19P3, RNU6-246P, MT1P3, CLUL1, MCRIP2, PGCKA1, AC073525.1, FER1L6-AS1, RPL31P31, ENSG00000251391, LINC01775, SNX15, MIR499B, ABCC12, CHD3, MIR193BHG, TMUB1, RN7SL187P, CHAF1B, ENSG00000274579, ENSG00000230832, SECISBP2, AC092117.1, MCOLN2,
MIR3158-1, KCNQ5-IT1, ENSG00000156273, ZNF271P, RPS27P28, BICC1, STX1B, P2RY12, H2AC10P, RPL13P2, SRPX, ELOA-AS1, SNORD105, TDRKH-AS1, OR2AH1P, ERCC8, LRRFIP1, KCNH3, BTN1A1, BAZ1A, ENSG00000267696, LY6D, RPL32P30, RPS6P9, ZDHHC13,
LINC02200, USH1C, AC111152.2, LOC100287856, NUP93, ENSG00000206832, LINC01859, DYNLT2B, BRD1, ENSG00000228601, LINC02245, SNAPC1, AC096559.1, RPL36AP32, SP6, AC005845.1, ZNF823, ENSG00000227313, APOL6, CST2, RXRG, PRCP, ENSG00000229140, TPR, ENSG00000249307,
TMPOP2, AP001372.3, ENSG00000271022, ZFPM2, CCDC38, AC051619.8, ENSG00000279774, KBTBD2, ENSG00000257415, ZNF26, ENSG00000220758, LOC124900332, ECM1, LOC102723566, HAL, MSX1, TUT7, SNX4, ENSG00000230820, MINDY2, ENSG00000217404, ENSG00000260874, ENSG00000243822, RPL10AP7, MAN2C1,
AL033381.2, TAF6, NDUFV1, RNU2-47P, ENSG00000267325, GAREM1, HLTF-AS1, ENSG00000260281, ZNF430, ENSG00000279744, MAGOH, CABP1-DT, ENSG00000251333, ENSG00000239614, AC007728.3, AC020909.3, UGGT1, AC009930.1, HEXB, ENSG00000168746, NUDT3, AC009309.1, RNU6-165P, PINX1, AC103794.1,
P3H3, ZNF507, LINC01993, ENSG00000231504, CMTM7, AP001033.2, ENSG00000216867, ZNF207, SEPHS1P6, AC093536.2, FAM218A, ZNF671, ENSG00000261514, GOLGA7, ENSG00000236857, RNU6-15P, ENSG00000251203, LINC02716, ENSG00000266995, GLG1, AC090505.2, RPL13P14, ENSG00000253577, RPS27AP6, ENSG00000213783,
ERH, ENSG00000249362, MICF, SMARCE1P3, AL162574.1, NUCLEOLIN, LINC02375, ENSG00000259474, ENSG00000276763, ENSG00000280131, SUGT1, JAK1, ATP6V0D2, DPP10-AS3, DSCC1, RNU6-817P, METTL26, LINC01917, MIR7160, OPRPN, DGAT2L7P, B4GALT7, RNU4-33P, ENSG00000243022, ENSG00000270811,
MDS2, IKBKB-DT, SRRM1, AADAC, P2RX1, ATF7, ENSG00000231188, SNORD18B, ENSG00000276398, MMP26, C17orf100, ENSG00000259236, TIMD4, RNU1-155P, PCP2, AL450345.1, ENAH, NIPA1, AL139384.2, ENSG00000218175, GTF2B, LSP1P4, LINC00705, AC010525.1, AL157400.5,
RNY1P10, LINC01699, AC022364.1, RESP18, ESYT1, ENSG00000233040, DEFB127, ENSG00000279450, ZSCAN12, ENSG00000272734, TRIP4, PTMA, ENSG00000226253, MIR609, ENSG00000227118, PHF6, FAM43A, AC007223.1, GPN2, MIR367, RNU6-1062P, ENSG00000279602, GLIS1, ENSG00000230618, TMEM132B,
ZFP30, ENSG00000225880, SNPH, AL356019.2, SVBP, TYW3, RNU7-119P, RNA5SP115, AC007384.1, COCH-AS1, BMP5, ENSG00000248222, ENSG00000226473, NAA50, ZNF878, FBRS, MIR4643, CRYGN, ACTG1, MRPS17P3, AL442125.1, AC074135.1, AL390195.1, PUF60, AL137078.2,
RNU6-720P, AC026803.1, SCARNA2, ENSG00000275146, ENSG00000249744, AC090618.1, NHERF4, NUSAP1, OR2AI1P, ZNF227, ENSG00000253380, RNU6-1004P, PLA2G2F, IFI27L1, UGT3A1, ENSG00000215546, ENSG00000279667, AL136164.1, NUP85, SFTA3, MC2R, TRAV23DV6, CAMP, GYS1, RPSAP16,
RNU6-877P, AC007557.3, NR2F1, ENSG00000226200, AC100778.2, UPP2-IT1, SOCS5P1, OIP5, FBN1-DT, LIX1L-AS1, DESI2, AC005840.2, RNU6-179P, KIR3DP1, RAET1L, LIN7A, MUC3A, HNRNPH3, PHLDB1, LOC100419783, SLC22A4, CABLES1, ENSG00000235020, ENSG00000276685, ENSG00000233045,
ENSG00000215093, ENSG00000269188, MIR376A1, ADAMTSL4-AS2, IP6K3, RPL37P19, LRTM1, LOC112268136, PRAMEF20, RNA5SP460, LOC124906380, LINC01250, ENSG00000281010, ENSG00000271099, ENSG00000276428, SPMIP1, DENND5A, AC007786.2, ENSG00000233403, AL162386.2, ENSG00000250666, PTGDR2, ENSG00000229830, MAB21L4, LYPD8,
AL355803.1, GPATCH11, SNAI1, MGAM, H2BP3, SEMA6C, SLC25A45, HNRNPCP3, AC145207.1, EMILIN2, ZNF148, LINC02863, ENSG00000236473, AL158825.2, LRRC17, SCARB2, TDRD7, DIPK1C, ENSG00000241095, ENSG00000259161, AP006287.2, AL360013.2, AC087741.2, C1orf185, ENSG00000234115,
ENSG00000249738, ZNF232, AC103993.1, EIF2B5, SYNCRIP, B4GALT6, PRC1, ENSG00000277192, TNNI3K, AL162713.1, ENSG00000242246, ENSG00000278964, LCE2C, CDKL2, ENSG00000238110, CABP1, CLEC4M, ENSG00000248397, MINDY1, BNIP2, MAP3K9, ZNF516, ENSG00000275106, TCAP, ENSG00000260123,
RNU1-16P, SNORD88B, AL096828.3, ZNF460-AS1, LINC02172, AC087521.4, LRRD1, AC133552.5, KCND3, MRPL40P1, ENSG00000276991, MRPL14, SLF1, NIBAN2, ENSG00000278993, MXD1, CTSBP1, NCAPG2, VCF1, AC011525.1, ENSG00000233396, ENSG00000245910, ENSG00000240524, NUP58, RNU6-488P,
GYG1P1, AC007906.1, ENSG00000271266, TLL1, AC024614.1, RPL17P20, ENSG00000253702, CDAN1, ILKAP, GSTCD, SSBL3P, STX6, OSBPL9, NCKAP5-AS1, AC145285.6, TLDC2, KRTAP4-6, RPS16, ENSG00000250749, LOC101927588, SORBS2-AS2, RNU2-71P, ENSG00000255397, ENSG00000215156, ALG2,
QRSL1P3, PDC, HSPA1B, KRT38, AC010486.2, OSBPL9P1, RAPGEF2, TMED6, AKAP17A, IGLV3-32, LINC01929, RNA5SP364, WHRN, IGHV8-51-1, ODAD4, ENSG00000231434, RPL21P27, GML, RPS8P5, FAM149DP, LHFPL5, AC087273.1, PCLAF, RNU4-90P, SLC30A2,
ZNF483, LINC02957, AC005307.1, PDC-AS1, SNORD116-2, GALNT15, LOC100419366, MTCYBP24, LBHD2, MTCO1P7, RPL6P15, CFTRP2, RNU6-886P, MIR8078, H3P41, NRG2, OR51B2, GCLM, RNU11-6P, NUBPL, VPS26CP1, PITPNB, RGS12, RNA5SP189, LINC02481,
LOC124900270, NLGN1, RPS10P12, ENSG00000230718, PBX2, ENSG00000214857, MIR4278, CYMP, MIR3186, BNIP3P38, HNRNPM, THAP5, COX18, ZFP90, GTF2I, LINC02987, ENSG00000226072, NQO2-AS1, LOC101927908, BIRC8, OLIG1, MIR4456, ZNF436, TMEM54, PLA2G4C,
ENSG00000278861, LINC01812, RGS13, SMARCD3, CTPS1, EMP2, ENSG00000259358, RDH11, ENSG00000273265, JUND, ENSG00000254481, ETFDH, NPB, ENSG00000271428, AC079384.1, ENSG00000237118, FAM13A, LINC01783, VHL, TDRKH, NFE2L3, NCKAP1P1, BPIFC, TRAF3, AL136501.1,
RPS15P4, CPLX3, HCN4, ENSG00000259688, SLC13A2, ZBTB21, SAP18, AC009955.2, GPX1, CORO1A, ENSG00000279861, ENSG00000216966, INPP5D, MIR765, AL353803.4, SRL, ENSG00000249425, ENSG00000278887, EXOC3, ENSG00000278531, TGM5, MAP6, ENSG00000267797, GTF3C1, ENSG00000279142,
NANOS1, MTCO2P2, ENSG00000279945, EPHB1, AL512288.1, ENSG00000254010, MUC12-AS1, RPL36P1, AC113139.1, ENSG00000253493, TMEM191B, AC025162.2, C22orf15, SPACA7, RN7SL636P, ENSG00000266954, AC012184.1, MIR5589, PTHLH, GCKR, LOC124907880, RNU6-87P, VWA7, RPL37P9, RPS9P2,
BHLHA9, CYP11B2, SNORA6, LINC02242, MIR6075, RN7SL629P, LOC100996437, ENSG00000242308, LINC02351, EIF4A2P3, NACC2, CFH, OR10G3, TULP2, RNA5SP152, ENSG00000269968, PRPF31, ENSG00000273047, NPM1P23, DDI1, LRRC14, ENSG00000235522, RN7SKP10, DZIP1L, STIM2,
MHENCR, ENSG00000213434, RPL5P6, SLC25A15, AL158071.5, TTPAL, AC011257.1, ENSG00000275827, G3BP1P1, AC008277.1, SEPHS1, RN7SKP144, SLC38A2-AS1, ME1, ENSG00000279479, TNFSF11, ENSG00000231207, RPS10, MYH10, WDR72, AC005730.3, SOX7-AS1, SMIM23, ENSG00000280291, ENSG00000241146,
ENSG00000279524, AC002384.1, MIR7845, PRPF3, ENSG00000249209, HMGB3P28, PLEC, TRIM75, CABCOCO1, FRG1, RPL23P4, LOC105372321, COXFA4, ENSG00000254557, LINC01711, ST6GALNAC1, MIR1200, ENSG00000256835, AL391069.3, C19orf47, LRRC20, ENSG00000236796, HMGA2-AS1, IGHMBP2, LOC124900537,
MCTS1, TMEM219, ENSG00000249433, LINC01603, EGFLAM-AS2, LOC124905716, PPP1R13B, ENSG00000237606, ENSG00000206090, B3GNT5, ENSG00000243094, OSBPL10, ENSG00000283623, ENSG00000236876, RNU1-20P, ENSG00000270980, ENSG00000254547, ENSG00000220483, HSPE1-MOB4, RPL32P27, MAP6D1, CPNE4, MYCBP2-AS2, ENSG00000257074, LOC644169,
P3H2-AS1, ZNF225-AS1, HSPA6, DYNLL1, LOC124905271, BFAR, KRTAP9-3, UCK2, SLC39A1, LINC01435, AC009120.2, PIRAT1, ENSG00000249057, ENSG00000249494, SMIM14, RNA5SP195, WEE2-AS1, AP000355.1, LINC02009, MIR1179, LOC101929536, ZC3H8, NTSR1, LRPAP1, NFATC2,
AC005034.3, AC127526.1, ZDHHC23, ENSG00000257513, TMSB4XP3, TRPM1, ENSG00000228289, RNU6-475P, AC092924.1, SAMD15, AC087222.1, RPS15AP3, PNLIPRP1, ENSG00000224486, ENSG00000257503, LINC02749, TRPC6P7, OR5BQ1P, MIR3196, IRAG2, RNU4-69P, ENSG00000255403, ENSG00000260274, ENSG00000258863, ENSG00000225531,
RAP2B, ENSG00000280665, MIR5094, ENSG00000246115, RPL36AP51, COMTD1, ZKSCAN8P2, TRIM17, ENSG00000253379, RNU6-630P, ZNF575, ENSG00000254134, ENSG00000274114, ENSG00000258776, ENSG00000272525, RNU6ATAC7P, FBXL7, ENSG00000251061, CDS1, ENSG00000258694, MIR4295, BX072579.2, MYBL1, ARID1B, STARD8,
ENSG00000238262, LOC100128334, RPS9, AK3P3, AC015878.2, ENSG00000221879, SH3GL2, SAMD5, IDI2, KLRG1, AC025370.1, MRPS14, TMPRSS11CP, RPS6P23, ENSG00000280299, APP-DT, CYP1D1P, CYP2C9, AL662884.1, NSA2, AL591719.2, ENSG00000254070, ENSG00000250222, PRKD3, ENSG00000225392,
AC131254.2, AC008883.2, DBF4B, ANKUB1, KRT18P6, NR3C1, ITK, ELF5, AC005944.1, DRD5, LINC02290, LINC01124, ENSG00000238189, RNF149, ENSG00000259342, TMPRSS11A, RPL7AP12, CD34, ENSG00000253893, SNORD4B, TMEM230, LOC124903074, LINC00974, LINC00504, ITLN2,
ENSG00000229052, RNU6-881P, ODAD1, MEMO1P4, RNF150, EIF5AP2, ENSG00000276535, AL513122.2, CFAP61, ESRP2, LOC124901355, ENSG00000244649, ENSG00000235371, AL365434.1, ENSG00000271049, ENSG00000213250, RNU6-300P, ENSG00000240328, ENSG00000258970, ENSG00000239881, B3GALNT1, ENSG00000246898, LRFN3, FRMD4A, PLXNB1,
ENSG00000214190, LRP4, ENSG00000268193, AP000472.1, TEP1, AL121652.1, DUSP18, RNU6-1326P, LOC101929662, Z73495.1, SAMD14, ENSG00000226390, ENSG00000259322, ENSG00000254854, RRAGD, RNU6-1254P, OR4R3P, ENSG00000261326, FRA10AC1, TSPEAR-AS1, SEPTIN7, NLRP14, AIDAP2, RFTN1, MYO18A,
AC068025.2, LOC100420430, IPMK, ENSG00000225920, ENSG00000213872, ENSG00000259164, ENSG00000274199, EHD3, ENSG00000278944, RAB4A, ENSG00000255094, ENSG00000259781, RN7SL659P, ENSG00000259140, UHRF1, KLHL15, ENSG00000279103, HOXB9, LOC124902727, CRLF3, SLC26A4, ANKRD12, ENSG00000224728, LINC01920, ENSG00000279104,
PREB, MIR4304, ENSG00000235166, OR52I2, ENSG00000260674, PAEP, NECTIN1, MIR873, ENSG00000256176, ENSG00000276859, LTC4S, ENSG00000255734, IRS2, PRRT2, ENSG00000273537, GTF3C6P1, LINC02367, TTC5, NEBL, CAVIN1, ENSG00000251999, ENSG00000251151, CRBN, AC104984.1, PHF24,
RNA5SP441, LYSMD1, RN7SL623P, ENSG00000276064, STS, LINC00303, MINDY4, KRT18P46, RPL24P7, RN7SL108P, OR6C68, ENSG00000279777, AL137224.1, ENSG00000231650, RPL17P43, TMC5-AS1, VPS13C, PRKAR2B, AIF1, AC131212.1, FAAP100, AC105150.1, AL034374.1, LINC00354, ADAM5,
AL158151.3, MCM7, ANXA11, H3C10, RNA5-8SP4, ENSG00000105889, ZNF20, UBE2V2P1, CDK9, PHKBP1, AC126177.3, RNU6-86P, SNHG15, ENSG00000279956, ENSG00000279401, KCTD4, ENSG00000227532, ENSG00000275693, MIR216A, ZNF470-DT, SERINC2, LINC02066, LOC124900361, AL136526.1, TAF10,
SNORD114-10, FOXL1, RNU6-1084P, ENSG00000260051, ENSG00000259720, CAB39L, AC020931.1, TOB1-AS1, ENSG00000280061, ENSG00000224128, ENSG00000225169, ATCAY, KIF27P1, ADIPOQ-AS1, ENSG00000215800, ENSG00000228791, YARS1, ATXN3, SNAPC3, MIR580, ENSG00000280376, MIR4421, CDC73, AL512770.1, ENSG00000235128,
AC114284.1, ENSG00000229530, ENSG00000213216, KNOP1, EPPIN, SOX4, AF186192.3, AL358176.4, ZNF425, NPFFR1, VPS11, AC092813.1, ZBTB14, ENSG00000270619, ENSG00000259099, ENSG00000216835, RBM45, LINC02803, ENSG00000231643, ENSG00000253633, MIR181A2, MIR3973, ENSG00000280890, AC020934.2, ENSG00000259374,
TRPT1, RN7SL166P, CNTD1, KRT18P12, ENSG00000202093, ENSG00000280378, UBE2V2P4, RNU6-955P, ENSG00000261233, PROK2, RBM18, PFN1, AC136431.1, H3P36, TPRXL, MEF2C-AS2, LOC105370921, RN7SL728P, GLUD1P2, PSD2-AS1, ENSG00000206120, COL4A3, LOC100129456, EML2, RTN4RL2,
VPS50, ENSG00000261197, AC020658.4, ENSG00000272436, ENSG00000229704, ENSG00000227198, AC136628.1, ENSG00000242073, AC074212.1, ENSG00000259675, ENSG00000279140, ENSG00000262097, HAPLN3, LUNAR1, MSC-AS1, AHR, ENSG00000258114, HNMT, ENSG00000225871, ENSG00000282870, ENSG00000227710, ENSG00000265758, MRGPRX1, CRHBP, RN7SL333P,
AC145124.1, ENSG00000280580, OR2T8, AC073389.1, ENSG00000283197, ENSG00000229761, DNAH9, ENSG00000259459, RNVU1-3, AAGAB, MRPL53, PAGR1, AC093423.2, RPL7AP19, LOC100421513, LINC03017, XPNPEP3, RPL13AP13, FDPS, LINC01851, ENSG00000232687, NLRP3, EPPK1, ENSG00000277206, OTUD7B,
AP006621.4, RASSF8-AS1, TRIP10, AP001189.3, ENSG00000217576, ENSG00000224553, ASIP, SH2D2A, PTH2, AC002091.1, CNTNAP1, GCSAML, ENSG00000261442, RNU4-70P, ENSG00000271581, NRBP1, IPO4, PRSS1, ENSG00000240052, ENSG00000236930, AL589765.1, ARX, ENSG00000256502, ASAP1, FPGT-TNNI3K,
AL118522.1, ENSG00000233124, ENSG00000280187, ENSG00000263958, RIC8A, AC099508.2, ENSG00000258380, ENSG00000258813, ENSG00000224291, AC006946.3, TMEM252, ENSG00000253907, TRAM2-AS1, RNA5SP527, LOC122394732, LINC02764, AC087627.1, RPSAP63, PPIA, CELSR3, JMJD1C, SCARNA23, LINC01606, RPL3P13, APLNR,
S100A9, ENSG00000256237, GAS5, RPL3P7, HSPB1, RPP30, ENSG00000277447, LOC124902923, AC008622.2, OR5M2P, ENSG00000230104, SNRPA1, ENSG00000196593, MCCC2, LINC01485, DET1, ENSG00000259354, RN7SL672P, IGLV6-57, MICAL2, URI1, PPP6R1, MIR380, LRRC63, GOLT1A,
ENSG00000219085, ENSG00000259784, AC009486.1, LOC100420119, ACTN4P1, SMIM10, MRPS35, SLFN14, IFITM4P, TSEN34, MMP21, P2RY6, VN1R46P, ENSG00000217612, LOC124901858, RPL18AP5, LINC00320, KLK15, BPIFB2, HINT1, AC090517.2, ENSG00000226191, PCOTH, SORBS3, MIR6828,
ENSG00000274919, HDAC11, ENSG00000235790, RPS29P19, PLEKHN1, ENSG00000258153, LOC124900277, ENSG00000270218, AP002856.3, PLAC9P1, AC009269.5, LOC124900217, HS6ST2, ENSG00000274922, ISX-AS1, AC005625.1, MAEA, AL132796.2, LINC02837, ATP7B, AL603840.1, RNU6-874P, RNU6-339P, PPP3R1, RNU6-1090P,
AC084018.1, MT-CO2, RNU1-129P, ENSG00000274316, GPNMB, AC103808.2, RNA5SP198, SPESP1, ZNF490, ENSG00000214559, ENSG00000215512, TMEM42, NPSR1-AS1, ENSG00000227181, AC092807.3, PTGER4P2-CDK2AP2P2, CHRNA5, RNU6-633P, RBM33-DT, SNORD15B, RPL31P48, ENSG00000245059, ENSG00000280364, SRSF10, ADGRB3,
CYTIP, ENSG00000253118, COX7CP4, KRTAP10-7, PLAAT2, ENSG00000266984, ENSG00000260350, RN7SL402P, ACSBG2, ENSG00000234683, CCND3P1, LOC105375844, ZNF215, ENSG00000223965, NTF4, OR51B3P, CRYGS, NOP53-AS1, ENSG00000218596, LOC100129774, TTYH3, CIART, AL596247.1, ENSG00000279677, GINS4,
RAB3C, KRTAP2-3, GRIN1, SNORD14B, LINC02706, ENSG00000259265, LINC01287, LRP1, RDUR, FTLP8, SNHG20, MIR137HG, RGS20, SINHCAF, SUGP2, SPNS1, AF181450.1, HAUS4, AC003986.2, KLF17P2, UBE2E1, BGLAP, PPP1R12B, ENSG00000232455, AC098479.1,
AL158032.2, LINC01587, BTBD8, PARP2, ENSG00000271949, ZNF185, ENSG00000268847, IDS, AC010722.1, ENSG00000279925, MEOX2, AC006237.1, MEP1A, RNU6-1336P, THOC1, CACNG7, RN7SL267P, XPO1, AC018761.3, ENSG00000251161, PADI4, SLC35G1, AQP3, TCF7L1-IT1, TIGAR,
AL353796.1, MTMR11, KREMEN1, ENSG00000236244, NRAP, KRT84, ENSG00000226419, ENSG00000235028, AK3, CABIN1, ENSG00000267348, AC078905.1, CYCS, LOC105377198, ENSG00000271430, ENSG00000247199, RNU7-34P, ZNF41, RPS5P5, ENSG00000282996, AC114956.3, ENSG00000236617, ZSWIM2, FAM120B, ENSG00000280284,
CACNG1, ZFP37, CNTRL, OAT, AL359792.1, AC009303.3, RNU6-77P, RPL4P6, SNORD16, TAF1B, AL354836.1, LOC402279, MTLN, RN7SL515P, POLR2K, AL513211.1, WDR91, PODXL2, SNHG4, RN7SKP55, CYP2C61P, FAM162B, SNORA49, MIR572, ERC1,
AC091819.2, FABP1, ENSG00000272869, SLC25A32, HNRNPH1, ENSG00000233885, AC012213.4, ENSG00000276563, ENSG00000234228, LNCOC1, ENSG00000274344, MIR4653, SNHG11, ABCC6, TRDJ1, RPL36A-HNRNPH2, ILRUN, DDX56, TSPAN5, SPOCK1, ENSG00000254780, LETR1, AL353771.1, LOC105377480, SNORA24B,
TTR, ENSG00000227959, OR6B2, SLC6A1, LINC02653, SLC26A6, C4orf51, VPS9D1, SNORD48, CFAP221, RPS6KB1, RNA5SP234, DUXAP11, MIR627, ENSG00000237959, CALM1, LINC00858, OR4B1, RN7SKP160, AC109809.1, RNU6-251P, ENSG00000251188, ENSG00000267629, FAM124A, KIAA1671,
UCK1, ENSG00000205822, HSPH1, MTND5P9, ENSG00000214759, AC104825.1, MT-TG, TFDP3, LOC105372165, ENSG00000232240, DBIL5P, NALT1, CYP4F12, GLRA2, C11orf97, TAF4B, AL139023.1, AC012506.1, SAV1, SEZ6L2, ENSG00000283403, LINC00434, AC068308.1, CDC42BPB, ENSG00000275508,
AC004528.1, RASSF1-AS1, PLXNA2, LOC100130612, MIR548AG1, CDK6-AS1, FXYD4, IL6-AS1, AP000821.1, AC093726.1, TRIAP1, ENSG00000270739, TSC22D4, SUGP1, GRID2IP, MAFG, ENSG00000269622, PITX2, LOC643014, LINC01640, RN7SL283P, RPL27AP4, RNU6-1038P, ENSG00000239455, RPL36,
SSNA1, OSGEPL1-AS1, CCDC167, AC116348.3, MIR103A1, LOC102724768, AC092807.2, TYR, ENSG00000258142, AC009041.4, AC109464.1, IQSEC1, ZFHX2, ENSG00000201066, AL133243.2, TIMMDC1, CACNG2, NALF1, FGF12-AS1, CYSLTR1, RNU4ATAC11P, ENSG00000255309, RMND5A, MIR378G, RNU6-1146P,
AL160313.1, AC125494.2, WBP2NL, ECHS1, PCDHGA12, AC022929.1, SULT2B1, DGKA, DAAM1, AC089998.1, SLC25A44, ABL2, ENSG00000254183, KRT20, ENSG00000276965, OFD1P6Y, ENSG00000237438, FAM169A, DACT2, ENSG00000223488, TUSC2, BDP1, LMTK2, AC136618.1, GPR61,
ENSG00000133808, PNLIPRP2, AC126121.2, ENSG00000243352, TSSC2, RASGRF2, EIF2D, MEDAG, ENSG00000258563, VAMP1, C12orf76, ENSG00000231588, FRYL, AC084018.2, GUCA2B, LOC105370777, SAR1B, DDRGK1, UQCC6, CDNF, ATPAF1, ARMCX4, RPS29, TRAM1, AC027335.1,
ECM2, PMPCA, ENSG00000224447, SNAP25-AS1, ENSG00000279929, ENSG00000280048, LINC02743, DTX2P1-UPK3BP1-PMS2P11, ENSG00000243995, MIR128-1, SFRP1, LOC124904974, ENSG00000226059, PLS1, PPIAP27, LOC100287148, AC073316.1, AC022596.2, RNU6-1252P, TEKTL1, ENSG00000282836, AC011287.2, FEZ2, ENSG00000244382, BNIP3P29,
ENSG00000240759, ENSG00000275198, AC099063.1, RGL1, ANKFN1, AL022157.1, TMEM11-DT, AC015967.1, ENSG00000216687, AC129507.3, CFAP100-DT, AP001596.1, TCF7L1, ENSG00000269954, LOC100288590, RPS6P8, PGBD4, PSPN, ENSG00000276538, AL161938.1, FCF1P5, SMIM1, ENSG00000225369, TMEM208, UNC5A,
GPR160, ENSG00000228620, CHMP2B, RNA5SP220, VEZF1, FOSL2, CMA1, ENSG00000279148, AC002310.2, ENSG00000231102, UBE2L6, UTY, POM121L2, ENSG00000251638, TCF24, ENSG00000243939, MTND3P5, AJ009632.1, LOC124900435, ENSG00000226565, CSNK2A1, SDHAP2, LOC124901405, SNORD14E, RPL31P8,
CHST9, AC023442.3, RMRP, ENSG00000270856, ENSG00000283084, DHX38, LINC01820, ENSG00000270682, GALNT8, OR8I1P, RN7SL352P, CECR2, COG1, AC061975.1, RASL12, ENSG00000242849, G2E3-AS1, LOC105375851, RPL5, AC245052.7, MTHFD1L, SLC16A10, ZNF491, F13A1, AK1,
ENSG00000278083, ENSG00000254363, MTMR14, MAD2L2, ESPN, ENSG00000279015, GPM6B, CT66, ENSG00000261080, RUNX2, ZNF402P, PHACTR2-AS1, USP4, SOX7, ENSG00000279813, YPEL2, ENSG00000279495, LINC02035, TNFSF12, ENSG00000275348, SLC25A51P2, AL445531.1, ENSG00000249572, ZDHHC12, EXTL3-AS1,
RPL23P6, PALLD, AC002368.1, IPO5, MTND2P31, RN7SL317P, KLHL10, ENSG00000271629, PGLS-DT, AC105219.2, HCG4P8, ENSG00000238082, CDC25B, GTPBP3, RPE65, LOC105372705, OCEL1, SERPINA5, ENSG00000227709, ENSG00000196741, MIR4474, DYNLT4, GPBP1L1, ENSG00000228507, HNRNPR,
MAP3K2-DT, RNU1-89P, SLC7A5-AS1, CDH3, TMIGD3, AC060765.1, FAM107A, CNOT12, CILP, ENSG00000266575, PPFIBP2, PBX4, KCNE1, ENSG00000246560, RUNX3, TPGS2, PRICKLE4, KCTD9, BSN-DT, LINC02377, ENSG00000268230, AL139383.1, TLR1, ENSG00000279931, AC008063.2,
LAMC2, ST6GALNAC6-1, LOC124903567, ENSG00000233433, LOC729707, AL356310.1, ENSG00000144455, DNAJC27-AS1, ENSG00000224418, IBSP, LINC01090, ENSG00000240197, HAMP, MIR3192, ZNF839, AL391863.1, ENSG00000258513, FES, CALCB, LOC124902324, NCR2, PHOX2B, ENSG00000263887, OSER1, GLYATL1-AS1,
CPNE2, RNA5SP436, ZNF441, ENSG00000199831, AK5, DYRK1A, NEMP2, ENSG00000253445, AL360181.1, AL445649.1, AC009228.1, AC136443.3, SNORA70, SMIM12, ANKRD36B, RAD51D, TTL, UFM1, TNFRSF19, LINC00581, LINC01770, AC005695.3, GEMIN7, KLKP1, ENSG00000271793,
ENSG00000280355, RNU6-567P, SCP2, ENSG00000225448, RN7SL842P, MIR4428, ENSG00000248861, AC040170.1, OR5L2, B9D1, IQGAP3, EAPP, EPS8L1, ENSG00000217783, TMEM210, MAP4K3, ENSG00000279379, ENSG00000262681, OR5G5P, ENSG00000273088, MIR518F, AC108693.2, CAV1, ENSG00000225613, POPDC1-AS1,
AC026785.3, RPL7P43, ZNF48, LOC105372725, EPHA4, KCNAB3, ENSG00000228530, HORMAD2, SPATA9, CHAF1A, RFX8, NEAT1, KDM2A, ADGRG2, RABAC1, AC023200.1, OR2W1-AS1, ENSG00000250038, ENSG00000223884, RPL5P7, RN7SL496P, CSTP2, ENSG00000259098, AC064801.1, MTND2P9,
ENSG00000251689, WT1-AS, DDX47, ENSG00000256982, BTBD2, RPS4XP5, AC078880.2, VN1R106P, AL590378.1, TGM1, U4, MMACHCP1, STX10, ENSG00000223525, FAM47E, ZNF630, MSH3, UBE2G2, AC024884.2, ENSG00000229786, ENSG00000225762, MIR664A, PRSS3P1, RPS6P24, AL133304.1,
HAUS5-DT, DIPK1A, RNU7-30P, LOC124901221, ENSG00000254140, RNA5SP454, AC099487.1, LINC02537, YIPF7, BDNF-AS, PKIG, ZFP36, AC007250.1, TRIM49D2, RNU6-703P, ENSG00000258273, ENSG00000244573, PLCE1-AS2, ENSG00000259074, ATP23, RNU6-1103P, ATP5PDP2, RBBP8-AS1, AC090559.2, AC004263.1,
ENSG00000262990, MIR3122, KCNK4-CATSPERZ, ENSG00000254749, TRAV5, ENSG00000257125, FIZ1, LOC124900246, ALPP, PNPLA6, AC010547.2, ENSG00000248101, CYP2D6, SNORD115-21, ENSG00000248113, MTPN, ENSG00000203498, KRT18P35, LARP1BP2, ENSG00000274075, RNU6-1014P, AC068759.1, ANPEP, H4C5, Z95331.1,
DVL2, RNU6-627P, FSCB, LOC101929698, ARRDC3, ENSG00000280159, IGHVII-15-1, AGPS-DT, AL161793.1, PCGF1, ENSG00000253226, LINC01605, UBE2B, AC005899.8, LINC02615, LRWD1, ENSG00000234705, ENSG00000260308, ENSG00000240375, DOK1, DSCR9, ENSG00000251334, ENSG00000265015, FOXR1, LINC01823,
RCAN2, SEC1P, FOXM1, SPRR3, VARS2, AL357793.2, LINC01756, TCF23, ENSG00000260497, GTF3C6, ENSG00000226085, IRX3, SNX25P1, UGT2B7, ENSG00000233792, FLJ42393, TRAJ34, AC011586.1, ENSG00000255575, HMGB1P39, LOC107986837, AC010719.1, ENSG00000267750, ENSG00000251447, TRAJ35,
MIR4767, RNU7-8P, ENSG00000219294, ENSG00000236090, ENSG00000272274, PRIM1, RPL35AP6, TSPAN2, MT2A, ENSG00000266202, ECSCR, FAM177B, AL596202.1, PCDHB3, MT-RNR2, USP36, ENSG00000227838, GRK2, FO393415.3, ZNF233, LINC01109, OR10Q2P, NUP88, PCDH17, AD000671.3,
ENSG00000267318, AL132642.1, ENSG00000226702, AC012321.1, GPR19, ADCY7, AC092140.1, RPS2P10, SNORD99, RNF121, ENSG00000279824, RNU1-88P, ENSG00000259899, AC004466.3, UBE2I, CDK12, ATP6V1E2, AC025947.1, AC104393.1, SLC6A8, ENSG00000253660, AL158151.2, GAR1, LRRN4, PFN3,
ENSG00000271855, PDXDC2P-NPIPB14P, AC020900.1, KCNA3, ENSG00000260036, UNC93A, RPL34P11, RBM22P4, AC116366.1, TRAV24, RGS5-AS1, AL157944.1, AC016745.2, RNA5SP320, ENSG00000259775, TSBP1, DGKQ, ZNF292, PDE4B, GAD2, ENSG00000255163, RAG2, ATF1, SLC18A2-AS1, LOC100996696,
FERRY3, ENSG00000233268, MTCYBP18, ENSG00000232768, POLR2J4, ATP5MGP3, DDX10P2, SPDYA, AC008494.2, ENSG00000267487, RPS29P24, CH25H, RPL30, LRRN3, ENSG00000232515, MIR4661, DCPS, MTCO1P3, RPL8P2, MTND4P6, LCN2, LINC01903, ENSG00000282206, DNLZ, MNX1-AS2,
RPL7AP48, SNORD121B, LCEP4, METTL16, HNF1A-AS1, ENSG00000233189, RNA5SP183, MTARC1, DNAJC11, ENSG00000253654, ANKDD1B, MITF, OR51K1P, IL31RA, ENSG00000249332, GFY, AC020978.4, RNU6-1203P, ZNF123P, PITPNM2-AS1, AC100781.1, THSD1, CA9, ENSG00000231878, XRCC6P2,
SYCP1, MBD5, LOC105370024, LOC124900402, RNA5SP185, ENSG00000237670, ENSG00000250986, WDR44, MIR7150, MIR4477A, MPC2, MAPK8IP3-AS1, RELL2, ARHGAP30, HPN, AC090802.1, MIR3665, RPP38-DT, EIF5A, MRTO4, ZMYM4, RNU1-139P, BOD1L1, ESCO2, HNRNPA1,
ENSG00000253961, ZDHHC17, RNU1-132P, ENSG00000271565, ENSG00000233723, AC023137.1, TRAV14DV4, ADCYAP1R1, LOC105371006, TCEAL4, ENSG00000224836, USP43, BBS2, ISLR2-AS1, ENSG00000259984, TRIM77, RNU6-980P, RHOQ, SINHCAFP3, KCND3-IT1, AL133330.1, CUZD1, MEFV, AC015631.1, SOWAHB,
CYTH2, ENSG00000260249, KRTAP19-7, RPS2P15, ENSG00000251604, CXXC4-AS1, MKLN1, MTCYBP15, ENSG00000273046, AC006305.1, STOML2, MIR100HG, ZNF337, ENSG00000283618, PRAG1, ENSG00000213014, PROSER3, RNVU1-15, AC073263.1, AC130651.1, SKIC8, ENSG00000236686, LINC01566, MEP1B, RNU6-257P,
ENSG00000223503, ARHGAP23, LOC100288123, MYCNOS, ENSG00000267280, ARHGAP26-AS1, AL135878.1, TDO2, ENSG00000258754, AC118658.1, LOC93463, ENSG00000279686, CDR2L, ENSG00000264324, LINC01194, LOC124908064, ENSG00000256803, ENSG00000259799, RN7SL213P, F11-AS1, ENSG00000279876, AC073464.1, RNU2-32P, ENSG00000236478, ENSG00000229989

Factor: AR (androgen receptor)
